Organism: Homo sapiens
Source: miEAA, miRTarBase mature

microRNAs (17):
hsa-miR-1228-3p, hsa-miR-2114-5p, hsa-miR-24-3p, hsa-miR-3122, hsa-miR-342-3p, hsa-miR-3668, hsa-miR-383-3p, hsa-miR-3913-5p, hsa-miR-4284, hsa-miR-450a-1-3p, hsa-miR-4635, hsa-miR-4709-3p, hsa-miR-5588-3p, hsa-miR-6513-5p, hsa-miR-7977, hsa-miR-887-5p, hsa-miR-9-5p

microRNA set: KLF17
